Gene set: Carbon Dioxide
Species: Homo sapiens
Database: Harmonizome dataset CTD Gene-Chemical Interactions
Description: A one-carbon compound with formula CO2 in which the carbon is attached to each oxygen atom by a double bond. A colourless, odourless gas under normal conditions, it is produced during respiration by all animals, fungi and microorganisms that depend directly or indirectly on living or decaying plants for food. (Chemical Entities of Biological Interest Ontology, CHEBI_16526)
Link: http://ctdbase.org/detail.go?type=chem&acc=D002245
Set type: chemical
Association: gene-chemical associations by manual literature curation
Measurement: association by literature curation

Genes (9):
TRH, NGB, CRH, CALCA, PPARA, TRPA1, SOD1, TRPV1, SLC9A1
